microtubule end (GO:1990752)
Caenorhabditis elegans, WormEnrichr library GO Cellular Component AutoRIF

Set type: genes linked to the term through PubMed papers that mention both

Genes (55):
- qua-1 (Protein qua-1)
- lgg-1 (Protein lgg-1)
- pkc-3 (Protein kinase C-like 3)
- fan-1 (Fanconi-associated nuclease;Fanconi-associated nuclease 1 homolog)
- cls-2 (Protein CLASP-2;TOG domain-containing protein)
- zyg-9 (Zygote defective protein 9)
- daf-41 (Co-chaperone protein daf-41)
- gpa-16 (Guanine nucleotide-binding protein alpha-16 subunit)
- nud-1 (Nuclear migration protein nudC)
- zyg-8 (Serine/threonine-protein kinase zyg-8)
- che-3 (Cytoplasmic dynein 2 heavy chain 1)
- spd-3 (Spindle defective protein 3)
- bicd-1 (Protein bicaudal D homolog)
- gpr-1 (G-protein regulator 1)
- cls-3 (Protein CLASP-3)
- dlk-1 (Mitogen-activated protein kinase kinase kinase dlk-1)
- epg-8 (MRG domain-containing protein)
- gpr-2 (G-protein regulator 2)
- dli-1 (Dynein light intermediate chain)
- nud-2 (Protein nud-2)
- let-99 (Protein let-99)
- unc-16 (JNK-interacting protein)
- sun-1 (Sun domain-containing protein 1)
- noca-1 (Non-centrosomal microtubule array protein 1)
- klp-18 (Kinesin motor domain-containing protein)
- unc-33 (Amidohydrolase-related domain-containing protein;Protein unc-33)
- osm-1 (Intraflagellar transport protein osm-1)
- zyg-12 (Zygote defective protein 12)
- klp-7 (Kinesin-like protein)
- goa-1 (Guanine nucleotide-binding protein G(o) subunit alpha)
- klp-16 (Kinesin motor domain-containing protein)
- dhc-1 (Dynein heavy chain, cytoplasmic)
- apl-1 (Amyloid-beta-like protein)
- osm-6 (Intraflagellar transport protein 52 C-terminal domain-containing protein)
- ptrn-1 (Patronin (microtubule-binding protein) homolog)
- let-23 (Receptor tyrosine-protein kinase let-23;receptor protein-tyrosine kinase)
- klp-15 (Kinesin motor domain-containing protein)
- lin-5 (Spindle apparatus protein lin-5)
- sas-5 (Spindle assembly abnormal protein 5)
- rad-51 (DNA repair protein RAD51 homolog)
- rab-7 (Ras-related protein Rab-7a)
- plk-1 (Serine/threonine-protein kinase plk-1)
- spd-1 (Protein regulator of cytokinesis 1)
- spd-5 (Spindle-defective protein 5)
- unc-84 (Nuclear migration and anchoring protein unc-84)
- unc-5 (Netrin receptor unc-5)
- cdka-1 (Cyclin-dependent kinase 5 activator 1)
- ins-22 (putative insulin-like peptide alpha-type 2)
- lis-1 (Lissencephaly-1 homolog)
- zyg-1 (putative serine/threonine-protein kinase zyg-1)
- unc-53 (Adapter protein unc-53;Calponin-homology (CH) domain-containing protein)
- hal-3 (uncharacterized protein)
- dyrb-1 (Dynein light chain roadblock)
- lgg-2 (Protein lgg;Protein lgg-2)
- unc-116 (Kinesin heavy chain)
